Cardiac Arrhythmia
Homo sapiens, Enrichr library DisGeNET

Set type: genes associated with a disease
Resource: https://www.disgenet.org

Genes (131):
- AGT (angiotensinogen)
- KCNH2 (potassium voltage-gated channel subfamily H member 2)
- GYG1 (glycogenin 1)
- TSR2 (TSR2 ribosome maturation factor)
- RPS17 (ribosomal protein S17)
- PTPN11 (protein tyrosine phosphatase non-receptor type 11)
- KCNA5 (potassium voltage-gated channel subfamily A member 5)
- KCNQ1 (potassium voltage-gated channel subfamily Q member 1)
- GPC4 (glypican 4)
- GTPBP3 (GTP binding protein 3, mitochondrial)
- SCNN1G (sodium channel epithelial 1 subunit gamma)
- RPL5 (ribosomal protein L5)
- CPT1A (carnitine palmitoyltransferase 1A)
- A2ML1 (alpha-2-macroglobulin like 1)
- RPS28 (ribosomal protein S28)
- TNXB (tenascin XB)
- EDN1 (endothelin 1)
- MYH7 (myosin heavy chain 7)
- TTR (transthyretin)
- HMBS (hydroxymethylbilane synthase)
- PPP1R1A (protein phosphatase 1 regulatory inhibitor subunit 1A)
- CASQ2 (calsequestrin 2)
- ELN (elastin)
- SLC40A1 (solute carrier family 40 member 1)
- MYH6 (myosin heavy chain 6)
- GPC3 (glypican 3)
- FHL1 (four and a half LIM domains 1)
- CPT2 (carnitine palmitoyltransferase 2)
- ADM (adrenomedullin)
- HRAS (HRas proto-oncogene, GTPase)
- TRPM4 (transient receptor potential cation channel subfamily M member 4)
- CACNA1C (calcium voltage-gated channel subunit alpha1 C)
- MT-ATP6 (mitochondrially encoded ATP synthase 6)
- BRAF (B-Raf proto-oncogene, serine/threonine kinase)
- MTO1 (mitochondrial tRNA translation optimization 1)
- MT-CYB (mitochondrially encoded cytochrome b)
- PCCA (propionyl-CoA carboxylase subunit alpha)
- HJV (hemojuvelin BMP co-receptor)
- MT-TL1 (mitochondrially encoded tRNA leucine 1 (UUA/G))
- RPS19 (ribosomal protein S19)
- MT-TK (mitochondrially encoded tRNA lysine)
- RRAS (RAS related)
- FOXC2 (forkhead box C2)
- HCCS (holocytochrome c synthase)
- POLG2 (DNA polymerase gamma 2, accessory subunit)
- SCN1B (sodium voltage-gated channel beta subunit 1)
- RAF1 (Raf-1 proto-oncogene, serine/threonine kinase)
- KCNJ2 (potassium inwardly rectifying channel subfamily J member 2)
- DES (desmin)
- RASA2 (RAS p21 protein activator 2)
- ERCC8 (ERCC excision repair 8, CSA ubiquitin ligase complex subunit)
- MT-ND5 (mitochondrially encoded NADH dehydrogenase 5)
- MT-CO3 (mitochondrially encoded cytochrome c oxidase III)
- EP300 (EP300 lysine acetyltransferase)
- COX7B (cytochrome c oxidase subunit 7B)
- LAMP2 (lysosome associated membrane protein 2)
- LMNA (lamin A/C)
- PCCB (propionyl-CoA carboxylase subunit beta)
- RPS24 (ribosomal protein S24)
- RPL27 (ribosomal protein L27)
- HFE (homeostatic iron regulator)
- GPX4 (glutathione peroxidase 4)
- SYNE2 (spectrin repeat containing nuclear envelope protein 2)
- RPS10 (ribosomal protein S10)
- RPL11 (ribosomal protein L11)
- TMEM70 (transmembrane protein 70)
- RPS27 (ribosomal protein S27)
- GJA1 (gap junction protein alpha 1)
- LZTR1 (leucine zipper like post translational regulator 1)
- OPRK1 (opioid receptor kappa 1)
- MT-ND1 (mitochondrially encoded NADH dehydrogenase 1)
- OPRL1 (opioid related nociceptin receptor 1)
- MT-TE (mitochondrially encoded tRNA glutamic acid)
- PEX6 (peroxisomal biogenesis factor 6)
- KCNQ1-AS1 (KCNQ1 antisense RNA 1)
- RPS7 (ribosomal protein S7)
- GNA11 (G protein subunit alpha 11)
- TRH (thyrotropin releasing hormone)
- SGO1 (shugoshin 1)
- PEX7 (peroxisomal biogenesis factor 7)
- AVP (arginine vasopressin)
- NKX2-5 (NK2 homeobox 5)
- MT-ND4L (mitochondrially encoded NADH 4L dehydrogenase)
- RPL15 (ribosomal protein L15)
- SCNN1B (sodium channel epithelial 1 subunit beta)
- KNG1 (kininogen 1)
- TAFAZZIN (tafazzin, phospholipid-lysophospholipid transacylase)
- CAV3 (caveolin 3)
- NRAS (NRAS proto-oncogene, GTPase)
- SOS2 (SOS Ras/Rho guanine nucleotide exchange factor 2)
- RPL35A (ribosomal protein L35a)
- RYR1 (ryanodine receptor 1)
- ESR2 (estrogen receptor 2)
- KRAS (KRas proto-oncogene, GTPase)
- LARS2 (leucyl-tRNA synthetase 2, mitochondrial)
- MT-ND6 (mitochondrially encoded NADH dehydrogenase 6)
- GATA1 (GATA binding protein 1)
- PHYH (phytanoyl-CoA 2-hydroxylase)
- HTR4 (5-hydroxytryptamine receptor 4)
- RPL35 (ribosomal protein L35)
- GJA5 (gap junction protein alpha 5)
- KCNH1 (potassium voltage-gated channel subfamily H member 1)
- ACE (angiotensin I converting enzyme)
- PHOX2B (paired like homeobox 2B)
- RPL26 (ribosomal protein L26)
- RIT1 (Ras like without CAAX 1)
- MYLK2 (myosin light chain kinase 2)
- GLA (galactosidase alpha)
- MT-ND2 (mitochondrially encoded NADH dehydrogenase 2)
- ANK2 (ankyrin 2)
- CNNM2 (cyclin and CBS domain divalent metal cation transport mediator 2)
- ERCC6 (ERCC excision repair 6, chromatin remodeling factor)
- PTGS2 (prostaglandin-endoperoxide synthase 2)
- RPL18 (ribosomal protein L18)
- CASR (calcium sensing receptor)
- TANGO2 (transport and golgi organization 2 homolog)
- SCN5A (sodium voltage-gated channel alpha subunit 5)
- MT-ND4 (mitochondrially encoded NADH dehydrogenase 4)
- DMD (dystrophin)
- RPS26 (ribosomal protein S26)
- SOS1 (SOS Ras/Rac guanine nucleotide exchange factor 1)
- SLC19A2 (solute carrier family 19 member 2)
- RPS29 (ribosomal protein S29)
- PEX1 (peroxisomal biogenesis factor 1)
- CREBBP (CREB binding lysine acetyltransferase)
- MYOZ2 (myozenin 2)
- PKP2 (plakophilin 2)
- TTN (titin)
- KAT6B (lysine acetyltransferase 6B)
- RYR2 (ryanodine receptor 2)
- NDUFB11 (NADH:ubiquinone oxidoreductase subunit B11)
